Set: causalgia
Species: Homo sapiens
Database: Harmonizome dataset DISEASES Text-mining Gene-Disease Association Evidence Scores
Set type: disease
Association: gene-disease associations from automated text-mining of biomedical literature
Measurement: association by text-mining

Genes (16):
CALCA RPIA UBA52 SH3BP5 TAC1 NGF NPS SCN10A CD27 GDNF ZNF135 NPY IFNA2 MGAM NCAM1 ENO2
